GO term: regulation of hepatic stellate cell activation
Species: Mus musculus
Database: Gene Ontology annotations
Description: Any process that modulates the frequency, rate or extent of hepatic stellate cell activation.
Identifier: GO:2000489
Parent terms: is a regulation of cell activation
Regulates: regulates hepatic stellate cell activation
Child terms with annotated genes: negative regulation of hepatic stellate cell activation (2); positive regulation of hepatic stellate cell activation (11)
Aspect: biological process
Evidence codes: ISO sequence orthology

Genes annotated directly (1):
- Nr1d1 (nuclear receptor subfamily 1, group D, member 1): involved in, ISO

Further genes annotated to more specific terms (13):
- Ddr2 (discoidin domain receptor family, member 2)
- Lep (leptin)
- Cygb (cytoglobin)
- Myb (Myb proto-oncogene, transcription factor)
- Acta2 (actin alpha 2, smooth muscle, aorta)
- Pdgfb (platelet derived growth factor subunit B)
- Gclc (glutamate-cysteine ligase, catalytic subunit)
- Fgfr1 (fibroblast growth factor receptor 1)
- Mrtfa (myocardin related transcription factor A)
- Dgat1 (diacylglycerol O-acyltransferase 1)
- Rps6ka1 (ribosomal protein S6 kinase A1)
- Smo (smoothened, frizzled class receptor)
- Pdgfrb (platelet derived growth factor receptor, beta polypeptide)
